Gene set: ALK human kinase ARCHS4 coexpression
Species: Homo sapiens
Database: Enrichr library ARCHS4 Kinases Coexp
Set type: genes whose expression correlates most with the named gene across public RNA-seq samples
Resource: http://amp.pharm.mssm.edu/archs4

Genes (299):
AARS2, ABCA3, ABCB6, ABR, ABTB3, AC243734.1, ACHE, ADAM15, ADAR, ADCYAP1R1, ADGRL1, AMOTL1, ANKRD13B, ANKRD34A, AP3B2, APLP1, ARHGDIA, ARHGEF11, ARL6, ARL8A, ARVCF, ASPHD1, ASS1, ATP1A1, ATP1A3,
ATP2B3, ATP2B4, ATP8B2, B4GALNT1, C14orf132, CACNG4, CAMSAP2, CBARP, CCDC121, CCDC3, CCDC85C, CCND1, CCT3, CD276, CDH24, CDK5R2, CELF3, CEP44, CERK, CHGA, CHRM1, CHRNA3, CHRNA9, CHRNB2, CIC,
CNGB1, CNTFR, CNTN2, CNTNAP1, COL22A1, COPA, CRACD, DCAF7, DDC, DDR2, DENND4B, DHX30, DOC2B, DPYSL4, DUSP4, EEF1A2, ELAVL3, ELAVL4, ENTREP3, EPHA6, ERF, FAM163A, FAM167A, FAM168A, FAM20B,
FAM219A, FAM222A, FAM78B, FEV, FNDC4, FOXK2, FOXRED2, FSCN1, GAL, GALNT14, GALNT9, GATAD2B, GBA1, GDI1, GFRA2, GIT1, GJA3, GNAO1, GNG4, GPI, GPN1, GPRIN1, GRIK5, GTF3C2, H1-0,
H1-10, HAND2, HCN2, HMX1, HOXD10, HOXD11, HR, HRH3, HS1BP3, HS6ST3, ICAM5, IFI16, IFT172, IGFBPL1, IGSF9B, ILF2, INSRR, IPO9, IQGAP3, ISLR, JPH4, KCNG1, KCNH1, KCNH2, KCNH4,
KCNQ2, KIAA1549, KIF1A, KIF26A, KIF26B, KLHDC8A, KLHL13, L1CAM, LA16C-60H5.7, LBH, LCLAT1, LGALS3BP, LHFPL4, LMNA, LPAR3, LRFN4, LRRC55, LTAP1, LTBP4, LZTS1, MAB21L1, MAP4, MAPK8IP1, MARCHF11, MARCHF4,
MCHR1, MEF2D, MEGF8, MEIS3, MGAT5, MGAT5B, MLLT11, MMP15, MPZL1, MRPL33, MT-ND2, MTCL3, MTCO1P12, MXRA7, MYCN, MYRIP, NAB2, NACAD, NAV1, NCAM1, NCR3LG1, NCS1, NEURL1B, NFKBIE, NMNAT2,
NOMO1, NOMO3, NPR1, NRBP1, NRG2, NRSN2, NSG2, NTN3, NTRK1, OGDHL, OLFM1, PCBP3, PCDHAC1, PCDHAC2, PCDHB14, PCDHGC5, PDXP, PGF, PHOX2A, PHOX2B, PIK3R2, PIP5K1A, PIRT, PITX1, PLXNA2,
PLXNA4, PODXL2, POGK, PPM1G, PPP1R13B, PRCC, PRCD, PRKACA, PRRC2A, PYGO2, RAMP1, RBFOX2, RCOR2, RET, RGS4, RGS8, RIMS3, RIMS4, RNF144A, RNF157, ROR2, RP11-496I2.5, RP3-403A15.5, RPRD2, RPS6KC1,
RSPO4, RTL6, RUSC1, SAMD1, SARM1, SCAF1, SCAMP5, SCARF2, SCN3B, SEMA5A, SEZ6L2, SH3BP4, SH3BP5L, SHD, SHISA3, SLC10A4, SLC12A8, SLC4A1AP, SLC4A2, SLC8A3, SLIT3, SNX17, SORCS1, SPATS1, SPSB4,
SPTBN4, SREBF2, SSTR2, ST6GAL1, STMN3, STRA6, STX1A, SUPT7L, SUSD5, SV2A, SYN2, SYNDIG1, SYNGR4, SYT11, TBC1D16, TBX1, TBX2, TBX3, TBX5, TENM4, TH, THBS3, TLCD3B, TLX2, TMEM108,
TMEM132A, TMEM151B, TMEM179, TMOD1, TNFRSF10B, TPBGL, TRIB2, TRIM67, TSPAN18, TTBK1, TTC9B, UBAP2L, UBQLN4, UCK2, UNC5A, UNC5B, UNC5C, VARS1, VGF, VGLL4, VIP, WDR82, YPEL5, ZNF512
